Gene set: YRA1
Organism: Saccharomyces cerevisiae
Source: YeastEnrichr library PPI Hubs BioGRID 2018
Set type: interaction partners of the named gene

Genes (279):
AAN1, AFR1, ALG5, ALY2, APL5, APN1, APS1, ARD1, ARP6, ASF1, AUR1, BCH1, BDF2, BFR1, BMS1, BRE5, BUD22, CBC2, CBF5, CBR1, CDC28, CDC36, CDC55, CFT1, CFT2,
CIC1, CIN4, CKA1, CLP1, COG5, CPR7, CRM1, CRN1, CTK1, CTK2, CTK3, CUP2, CUS1, DBP2, DBP5, DBP7, DED1, DHH1, DIA2, DOT1, DPB3, DSN1, ECM16, EDC2, EGD2,
ELA1, EMP24, ERP2, ERV25, ESC1, ESF1, ESP1, FPR3, GBP2, GCD14, GCN2, GDT1, GIS2, GRX4, HAP2, HAT1, HCA4, HMG2, HMO1, HOT1, HPC2, HPR1, HRB1, HRK1, HRR25,
HSP82, HTA2, IFA38, IMD2, IMD4, IPL1, IRR1, ISA1, JHD2, JIP4, KAP123, KEX2, KRI1, LEA1, LSG1, LSM12, LSM2, LYS20, MAM33, MET10, MEX67, MFT1, MLP1, MLP2, MMS22,
MRPL17, MRPL22, MRPL28, MSB3, MSC7, MSE1, MSL5, MTR2, MTR4, MUD1, MUD2, MUS81, NAB2, NAM8, NAP1, NAT1, NCL1, NIC96, NOC2, NOC3, NOP12, NOP13, NOP2, NOP58, NOP6,
NOT3, NPL3, NPY1, NTH1, NUP159, NUP170, NUP188, NUP60, ORC1, ORC4, ORC6, OSH2, PAB1, PAP2, PAR32, PAT1, PBP1, PBP2, PBP4, PBS2, PCF11, PDP3, PFS1, PFS2, PKR1,
POL31, PRI1, PRK1, PRP11, PRP16, PRP22, PRP28, PRP4, PRP43, PRP46, PRP6, PSD2, PSE1, RAD1, RAD3, RAT1, RDS3, REF2, RNA15, RNT1, ROX3, RPB2, RPB3, RPC82, RPF2,
RPL13A, RPL14B, RPL25, RPL30, RPP0, RPS14A, RPS25B, RRP45, RRP5, RRP6, RRS1, RSM18, RSM22, RTC1, RTF1, RTG2, RVB1, RVS161, SAC1, SAC3, SAM50, SAP185, SAS5, SAW1, SBP1,
SCD6, SDA1, SDO1, SEN1, SET2, SFB2, SGN1, SHP1, SIN3, SKA1, SKI2, SKI8, SKM1, SLF1, SMB1, SMU2, SNU114, SNU13, SPB4, SPC34, SPT5, SRO9, SRP14, SRP40, SSA1,
SSA2, SSA4, SSB1, SSB2, SSC1, SSF1, STO1, SUB2, SUS1, SWD2, SWT1, SYO1, TAF6, TAO3, TEX1, TFC3, THO1, THO2, THP2, THP3, TIF4631, TIF4632, TMA108, TOM1, TOP2,
TRM8, TSR1, TSR2, UBC, UBP10, UBP3, UBP6, UME6, URB2, UTP10, UTP5, UTP6, UTP8, VAC14, VAM6, VMA1, VPH1, XRN1, YAK1, YCR043C, YHS7, YJR084W, YLL054C, YNG2, YRA1,
YRA2, YRO2, YTA7, YTH1
